Organism: Homo sapiens
Source: Harmonizome dataset HMDB Metabolites of Enzymes
Set type: metabolite
Association: protein-metabolite associations by manual literature curation
Measurement: association by literature curation

Genes (77):
- PLA2G2A (phospholipase A2 group IIA)
- PLA2G5 (phospholipase A2 group V)
- PLA2G4B (phospholipase A2 group IVB)
- PLA2G3 (phospholipase A2 group III)
- PLSCR4 (phospholipid scramblase 4)
- PNPLA6 (patatin like domain 6, lysophospholipase)
- LPCAT1 (lysophosphatidylcholine acyltransferase 1)
- PLCD3 (phospholipase C delta 3)
- SGMS2 (sphingomyelin synthase 2)
- ATP9A (ATPase phospholipid transporting 9A)
- ATP10A (ATPase phospholipid transporting 10A (putative))
- PCYT1A (phosphate cytidylyltransferase 1A, choline)
- PLA2G12B (phospholipase A2 group XIIB)
- PLA2G2D (phospholipase A2 group IID)
- LPCAT2 (lysophosphatidylcholine acyltransferase 2)
- ATP8A1 (ATPase phospholipid transporting 8A1)
- BDH1 (3-hydroxybutyrate dehydrogenase 1)
- ARFGAP1 (ARF GTPase activating protein 1)
- PLD4 (phospholipase D family member 4)
- PLTP (phospholipid transfer protein)
- ATP8B2 (ATPase phospholipid transporting 8B2)
- SGMS1 (sphingomyelin synthase 1)
- ATP8B4 (ATPase phospholipid transporting 8B4 (putative))
- LCAT (lecithin-cholesterol acyltransferase)
- PCTP (phosphatidylcholine transfer protein)
- PLA2G12A (phospholipase A2 group XIIA)
- CLC (Charcot-Leyden crystal galectin)
- PLA2G4A (phospholipase A2 group IVA)
- ATP8B3 (ATPase phospholipid transporting 8B3)
- LPCAT3 (lysophosphatidylcholine acyltransferase 3)
- ATP10D (ATPase phospholipid transporting 10D (putative))
- LYPLA1 (lysophospholipase 1)
- ATP11B (ATPase phospholipid transporting 11B (putative))
- PCYT1B (phosphate cytidylyltransferase 1B, choline)
- ATP11A (ATPase phospholipid transporting 11A)
- ATP11C (ATPase phospholipid transporting 11C (ATP11C blood group))
- PLA2G4D (phospholipase A2 group IVD)
- PEBP1 (phosphatidylethanolamine binding protein 1)
- PLD3 (phospholipase D family member 3)
- PLA2G1B (phospholipase A2 group IB)
- PLA2G2E (phospholipase A2 group IIE)
- ATP8B1 (ATPase phospholipid transporting 8B1)
- PITPNM1 (phosphatidylinositol transfer protein membrane associated 1)
- LYPLA2 (lysophospholipase 2)
- PLA2G10 (phospholipase A2 group X)
- PLA2G15 (phospholipase A2 group XV)
- PLSCR5 (phospholipid scramblase family member 5)
- PLA2G2C (phospholipase A2 group IIC)
- PLD2 (phospholipase D2)
- CHPT1 (choline phosphotransferase 1)
- PEMT (phosphatidylethanolamine N-methyltransferase)
- PLA2G4F (phospholipase A2 group IVF)
- PLSCR3 (phospholipid scramblase 3)
- ATP8A2 (ATPase phospholipid transporting 8A2)
- PLSCR1 (phospholipid scramblase 1)
- PITPNM3 (PITPNM family member 3)
- PEBP4 (phosphatidylethanolamine binding protein 4)
- PLA2G6 (phospholipase A2 group VI)
- PLA2G4C (phospholipase A2 group IVC)
- APOA5 (apolipoprotein A5)
- PTDSS1 (phosphatidylserine synthase 1)
- ABCB4 (ATP binding cassette subfamily B member 4)
- PLSCR2 (phospholipid scramblase 2)
- SCGB1A1 (secretoglobin family 1A member 1)
- LRAT (lecithin retinol acyltransferase)
- PLA2G4E (phospholipase A2 group IVE)
- PITPNM2 (phosphatidylinositol transfer protein membrane associated 2)
- ATP10B (ATPase phospholipid transporting 10B (putative))
- PITPNB (phosphatidylinositol transfer protein beta)
- MOGAT2 (monoacylglycerol O-acyltransferase 2)
- PLB1 (phospholipase B1)
- PITPNA (phosphatidylinositol transfer protein alpha)
- CEPT1 (choline/ethanolamine phosphotransferase 1)
- PLD6 (phospholipase D family member 6)
- PLD1 (phospholipase D1)
- CHKA (choline kinase alpha)
- PLA2G2F (phospholipase A2 group IIF)

Gene list: PC(20:2(11Z,14Z)/22:0)
Link: http://www.hmdb.ca/metabolites/HMDB08348
